Organism: Xenopus tropicalis
Source: Alliance of Genome Resources disease annotations
Evidence codes: IEA electronic annotation

Associated genes (1):
- prdx3 (peroxiredoxin 3): implicated via orthology, IEA based on PRDX3 (Hsa), Prx3 (Dme), prdx3 (Dre)

Disease: autosomal recessive spinocerebellar ataxia 32
An autosomal recessive cerebellar ataxia characterized by onset of gait ataxia in the second or third decade of life that has material basis in homozygous or compound heterozygous mutation in the PRDX3 gene on chromosome 10q26.
Identifier: DOID:0070413
Synonyms: SCAR32
Parent terms: is a autosomal recessive cerebellar ataxia
